Organism: Homo sapiens
Source: ChEA3 tissue library, prostate
Content: genes co-expressed with the factor in samples of this tissue

Co-expressed genes (300):
DCAF6, PDS5B, ELOVL7, CFAP97, ARHGEF26, TBL1XR1, ST6GALNAC1, MPC2, ELOVL5, SLC43A1, LRRC58, PRKACB, RNF6, PDHX, SLC9A2, ACACA, ENDOD1, SEC23IP, AADAT, CCDC117, MTARC1, STXBP5L, ZDHHC20, HSPH1, TBC1D30,
DTWD2, MFN1, NLRP2, ELF5, RP11-566K19.8, ATP4B, AKAP8P1, BHLHA15, TMEM184C, LIMCH1, UAP1, MYCBP2, LNX2, MICU2, LEO1, SPECC1L, ALOX15, ZIC5, GTF2A1, PIGW, WNT8B, IGHV1OR15-6, RCC1, SHROOM3, FRAT2,
IQGAP2, NXF2B, SLC39A8, CNKSR2, NUDT19, ABHD2, WASF3, RP11-467L19.11, AK4, PIK3R4, FAM8A1, TAFA4, NUDT16L2P, GTF2H2C, YTHDC2, ANK3, RASSF3, ZBTB33, XPO4, VASH2, FOXRED2, RC3H2, NUP58, HLTF, DCP2,
RP11-61N20.3, STK39, RAB3D, HTR3A, UBE3C, CPT1A, GRHL2, TMEM135, QRICH2, GPAM, PIK3AP1, MCTP2, RP11-712B9.5, ACSL3, PNMA3, GABRB3, ZNF148, SACS, GABRA5, SLC7A1, MTMR6, GSR, BUD13P1, ERI2, COL26A1,
LARP4, QSER1, CNOT6, MME, ZBTB24, CEP70, SORD2P, ZNF138, ZBTB42, ZNF239, MESP2, HOOK1, RPL22L1, UBE3A, RP4-604G5.3, CSAG1, DEGS1, SORD, CNOT7, INTS10, MAGEA6, SUV39H2, NEIL2, TUB, DLD,
KLK15, GTPBP10, C6orf120, FAIM, GTF3A, ACSL1, MRPL3, ICE2, FAM81A, PURB, NVL, BRCA2, MAPK6, PODXL2, PIK3CB, ZNF714, PAGE1, DBT, RCN2, CLPX, UMPS, CAPRIN1, MBLAC2, ZNF107, ACAP2,
ZC3HAV1, PPP3CA, TMTC2, AKAP1, SLC25A33, RFC3, ATOSA, RHOT1, GGT4P, GSC, DHX36, CELF1, MAGEA2, TUBA3E, RMI1, FAN1, IDE, SETD7, GTF2H2, IPO8, MMP15, G3BP2, DLAT, CNTNAP4, PTER,
DDX6, TTC21B, OSBP, ZAR1L, WDR3, CPSF2, AL356585.1, AL356585.2, LIN7A, GLYATL2, GRK1, TTLL12, SLC16A6, MINAR1, TJP1, PDSS1, FERP1, EFNA2, IREB2, AIF1L, TMEM168, CHORDC1, SSR1, IFT56, FADS2,
YWHAG, SYNCRIP, CHAMP1, MAK16, DUSP9, TAF5, CKMT1B, AMD1, EIF4G1, ARHGAP6, DDX21, NALF2, MAGEA12, PNPO, AFG3L2, HAUS6, ZBED4, IPO7, CYB5D1, SFXN1, CSAG4, MAGEA3, CUL4A, FBXO3, HNRNPF,
PDK3, XPOT, SPTY2D1, MTX3, ARHGAP19, PTGFR, UBE4A, PANK1, PRUNE2, CBX2, TNFRSF19, ZNF678, MTMR9, POLR1D, KCNQ2, AP002414.1, PIK3C2A, MAJIN, GINS1, CCDC47, PUS3, FBXO28, UBXN2B, PDX1, SAP18,
OPA1, POLRMTP1, PHF2P2, AGGF1, TRUB1, CENPN, SLC16A14, VPS13A, FYRD1, MAGEA2B, PIERCE2, HBS1L, DHFR, URI1, MAGEA1, ARMCX5, MRPL57, RP11-665C16.9, CTBP2P2, SEC24A, RP11-566K19.11, NUP160, PRR14L, EIF3FP1, PGLYRP2,
NLGN4X, AC004381.6, UFM1, FRY, AMER1, EIF2S3, WWP1, MFAP3L, NUP98, KDM6A, SHLD2, COPS3, MRS2, SSX2IP, TANC1, EIF4B, SOHLH2, MIEF1, ZNG1E, MBOAT2, ABCD1, GRIN2C, GRTP1, NKX3-1, RABEP1

Transcription factor: EHF (ETS homologous factor)
